Gene set: MP_ABNORMAL_AFTERHYPERPOLARIZATION
Species: Mus musculus
Database: MSigDB 2026.2.Mm, Mammalian Phenotype Ontology
Description: anomaly in the currents that follow an action potential and influence firing frequency and neuronal integration
Exact source: MP:0003412

Members (18):
Kcnk18, Kcnc1, Sh3rf2, Cacna1i, Kcnq2, Kcnq3, Kcnn2, C1ql1, Kcnab1, Ryr2, Scn11a, Kcnab2, Kcnq5, Kcnc2, Hcn2, Dpp6, Cacna1g, Gnaq
